LAROPIPRANT
Homo sapiens, Probes & Drugs

Targets (13):
- PDE4A (phosphodiesterase 4A): biochemical pActivity 6.02
- PTGER2 (prostaglandin E receptor 2): inhibitor; cellular pActivity 6.87
- PTGDR2 (prostaglandin D2 receptor 2): inhibitor; biochemical pActivity 6.13
- PTGER3 (prostaglandin E receptor 3): cellular pActivity 6.05
- PTGIR (prostaglandin I2 receptor): inhibitor; cellular pActivity 5.18
- PDE4D (phosphodiesterase 4D): biochemical pActivity 5.6
- PTGDR (prostaglandin D2 receptor): inhibitor, antagonist; biochemical pActivity 8.85; cellular pActivity 9.88; drug target
- TBXA2R (thromboxane A2 receptor): inhibitor, antagonist; biochemical pActivity 6.1; cellular pActivity 8.1
- TSPO (translocator protein): biochemical pActivity 6.54
- PTGER1 (prostaglandin E receptor 1): cellular pActivity 5.94
- PTGFR (prostaglandin F receptor): inhibitor; cellular pActivity 5.0
- HMGCR (3-hydroxy-3-methylglutaryl-CoA reductase): inhibitor
- DRD3 (dopamine receptor D3): biochemical pActivity 5.95
